TG(15:0/22:6(4Z,7Z,10Z,13Z,16Z,19Z)/20:4(8Z,11Z,14Z,17Z))
Homo sapiens, Harmonizome dataset HMDB Metabolites of Enzymes

Link: http://www.hmdb.ca/metabolites/HMDB43796
Set type: metabolite
Association: protein-metabolite associations by manual literature curation
Measurement: association by literature curation

Genes (34):
APOB, CPT2, LPL, PNPLA4, PNLIP, SLC27A1, CD36, MOGAT2, MOGAT1, MTTP, LIPA, LIPG, LIPC, LIPE, CEL, APOE, APOA1, LIPF, CES1, PLB1, CPT1B, CETP, APOA5, PNLIPRP2, P4HB,
DGAT2, PNLIPRP1, MOGAT3, PNPLA3, CPT1A, MGLL, APOC3, APOA4, DGAT1
